Organism: Homo sapiens
Source: Enrichr library Rummagene kinases
Set type: gene sets mined from supplementary tables of open-access papers
Resource: https://rummagene.com/

Genes (20):
ATRX BTK CDH1 CSF1R ECT2L ESR1 FBXW7 GATA2 H3C13 H3C14 H3C15 IL7R KMT2D MED12 NPM1 PIK3R1 RAC1 SMAD4 TERT VHL

Gene set: PMC10134333-CAM4-12-8445-s002.docx-0-ALK ALK
Study: PMC10134333
